establishment of meiotic sister chromatid cohesion
Caenorhabditis elegans, Gene Ontology annotations

The process in which the sister chromatids of a replicated chromosome become joined along the entire length of the chromosome during S phase during a meiotic cell cycle.

Identifier: GO:0034089
Parent terms: is a establishment of sister chromatid cohesion; part of meiotic sister chromatid cohesion
Aspect: biological process
Evidence codes: IMP mutant phenotype

Genes annotated directly (1):
- lab-1 (Long arms of the bivalent protein 1): involved in, IMP PMID:22927794
